InterPro Predicted Protein Domain Annotations
Organism: Homo sapiens
Source: Harmonizome
Protein domains predicted for gene products based on sequence similarity to known domain signatures

UBR1, UBR2 (Adaptor protein ClpS, core)
RRAGA, RRAGB, RRAGC, RRAGD (Gtr1/RagA G protein)
ABCG1 (Pigment precursor permease)
GNA11, GNA14, GNA15, GNAQ (G-protein alpha subunit, group Q)
AP1B1, AP2B1, AP4B1 (Beta-adaptin appendage, C-terminal subdomain)
PRPF31 (Prp31 C-terminal)
ASCC1 (Activating signal cointegrator 1 complex subunit 1)
FMN1 (Formin homology family, Cappuccino subfamily)
NAGS (N-acetylglutamate synthase, animal)
GPR107, GPR108, TMEM87A, TMEM87B (Transmembrane receptor, eukaryota)
TANGO6 (Domain of unknown function DUF2411)
RCHY1 (Zinc finger, CTCHY-type)
WFDC5 (WAP four-disulfide core domain protein 5)
MKRN2 (Probable E3 ubiquitin-protein ligase makorin-2)
CDCA4, SERTAD1, SERTAD2, SERTAD3, SERTAD4 (SERTA domain)
ACBD3, ACBD4, ACBD5, DBI, ECI2 (Acyl-CoA-binding protein, ACBP, conserved site)
BOP1 (WD repeat BOP1/Erb1)
POLA2 (DNA polymerase alpha, subunit B N-terminal)
KCNK1 (Two pore domain potassium channel, TWIK-1)
POLR1G (DNA-directed RNA polymerase I, subunit RPA34.5)
NCR3LG1 (Gamma-retroviral matrix protein)
IGF1, IGF2 (Insulin-like growth factor)
CIMIP7, TEX36 (Domain of unknown function with conserved HDNR motif)
NCAPD3, NIPBL (HEAT repeat associated with sister chromatid cohesion protein)
RPLP1, RPLP2 (Ribosomal protein L12 family)
KNTC1 (RZZ complex, subunit KNTC1/ROD, C-terminal)
FAM20A, FAM20B, FAM20C, FJX1 (Domain of unknown function DUF1193)
HORMAD1, HORMAD2, MAD2L1, MAD2L2 (DNA-binding HORMA)
PEPD, SUPT16H, XPNPEP1, XPNPEP2, XPNPEP3 (Creatinase/Aminopeptidase P/Spt16, N-terminal)
CBFA2T3 (Myeloid transforming gene on chromosome 16 (MTG16))
